Organism: Homo sapiens
Source: DisGeNET, all sources
Class: Disease or Syndrome

Score 0.3 or more (3):
IGF1, TAC1, ZNF469

Score 0.1 to 0.3 (1):
- CD86 (CD86 molecule)

Score below 0.1, mostly text-mined (43):
IL17A, TGFBI, VEGFA, ANAPC1, SLC4A11, ACTB, APOE, OPN1SW, CD28, CFL1, CFTR, COL6A1, DEFB4A, DES, GABPA, GFAP, GJA1, ICAM1, ITGB6, KRT12, SMAD3, SMAD7, MMP2, NFE2L2, PAX6,
S100A8, ABCC8, TCF4, TGFB1, TYRP1, CDK13, TNFRSF14, MBD2, TBPL1, VSX1, TREM1, OVOL2, ABCC11, NLRP12, MIR184, MIR205, MXRA7, DEFB4B

Disease: Corneal Diseases
UMLS: C0010034
